programmed cell death
Macaca mulatta, Gene Ontology annotations

A process which begins when a cell receives an internal or external signal and activates a series of biochemical events (signaling pathway). The process ends with the death of the cell.

Identifier: GO:0012501
Parent terms: is a cell death
Child terms with annotated genes: apoptotic process (329); programmed cell death involved in cell development (1); autophagic cell death (4); cornification (7); programmed necrotic cell death (19); programmed cell death in response to reactive oxygen species (4); granzyme-mediated programmed cell death signaling pathway (5); pyroptotic cell death (4); mitochondrial outer membrane permeabilization involved in programmed cell death (8)
Aspect: biological process
Further genes annotated only to more specific terms: 353
Evidence codes: IBA biological aspect of ancestor; IEA electronic annotation

Genes annotated directly (4):
- HTRA2 (HtrA serine peptidase 2): involved in, IEA; IBA
- NINJ2 (ninjurin 2): involved in, IBA
- HTRA1 (HtrA serine peptidase 1): involved in, IBA
- HTRA4 (HtrA serine peptidase 4): involved in, IBA

Genes annotated directly: involved in, IEA (11):
CAPN3, BAK1, TRAF2, BCL2, GSDME, MCL1, CASP2, BCL10, PRICKLE1, BCL2L1, PJVK
